Organism: Homo sapiens
Source: Enrichr library Virus-Host PPI P-HIPSTer 2020
Set type: human proteins that interact, or are predicted to interact, with a virus or viral protein
Resource: http://phipster.org/

Genes (26):
- ATM (ATM serine/threonine kinase)
- BARD1 (BRCA1 associated RING domain 1)
- BRCA1 (BRCA1 DNA repair associated)
- ECT2 (epithelial cell transforming 2)
- ELAVL1 (ELAV like RNA binding protein 1)
- GRB2 (growth factor receptor bound protein 2)
- LIG4 (DNA ligase 4)
- NBN (nibrin)
- NPM1 (nucleophosmin 1)
- PARP1 (poly(ADP-ribose) polymerase 1)
- PAXIP1 (PAX interacting protein 1)
- SFN (stratifin)
- SRC (SRC proto-oncogene, non-receptor tyrosine kinase)
- STAT1 (signal transducer and activator of transcription 1)
- STAT3 (signal transducer and activator of transcription 3)
- TERF2 (telomeric repeat binding factor 2)
- TK1 (thymidine kinase 1)
- UBC (ubiquitin C)
- VCAM1 (vascular cell adhesion molecule 1)
- VCP (valosin containing protein)
- YWHAB (tyrosine 3-monooxygenase/tryptophan 5-monooxygenase activation protein beta)
- YWHAE (tyrosine 3-monooxygenase/tryptophan 5-monooxygenase activation protein epsilon)
- YWHAG (tyrosine 3-monooxygenase/tryptophan 5-monooxygenase activation protein gamma)
- YWHAH (tyrosine 3-monooxygenase/tryptophan 5-monooxygenase activation protein eta)
- YWHAQ (tyrosine 3-monooxygenase/tryptophan 5-monooxygenase activation protein theta)
- YWHAZ (tyrosine 3-monooxygenase/tryptophan 5-monooxygenase activation protein zeta)

Set: Human papillomavirus 65 replication protein (gene: E1)
